Set: MP_ABNORMAL_SINOATRIAL_NODE_MORPHOLOGY
Species: Mus musculus
Database: MSigDB 2026.2.Mm, Mammalian Phenotype Ontology
Description: any structural anomaly of the small mass of modified cardiac muscle fibers located at the junction of the superior vena cava and the right atrium that is the source of contraction impulses for the heart
Exact source: MP:0004115

Members (6):
- Mef2c (myocyte enhancer factor 2C)
- Popdc1 (popeye domain cAMP effector 1)
- Popdc2 (popeye domain containing 2)
- Prkag2 (protein kinase, AMP-activated, gamma 2 non-catalytic subunit)
- Shox2 (SHOX homeobox 2)
- Tbx3 (T-box 3)
